glycosylation (GO:0070085)
Mus musculus, miEAA, GO Annotations indirect mature

microRNAs (34):
mmu-miR-1952, mmu-miR-298-5p, mmu-miR-1199-5p, mmu-miR-344f-3p, mmu-miR-26a-5p, mmu-miR-466i-5p, mmu-miR-450b-3p, mmu-miR-466k, mmu-miR-425-5p, mmu-miR-150-5p, mmu-miR-136-5p, mmu-miR-5127, mmu-miR-3470b, mmu-miR-24-3p, mmu-miR-466l-5p, mmu-miR-466d-5p, mmu-miR-145a-5p, mmu-miR-340-5p, mmu-miR-709, mmu-miR-9-5p, mmu-miR-7b-5p, mmu-miR-1896, mmu-miR-223-3p, mmu-miR-3100-5p, mmu-miR-324-3p,
mmu-miR-871-5p, mmu-miR-3089-5p, mmu-miR-541-5p, mmu-miR-149-5p, mmu-miR-301b-3p, mmu-miR-1b-5p, mmu-miR-1195, mmu-miR-181a-5p, mmu-miR-377-3p
